Organism: Homo sapiens
Source: Enrichr library CCLE Proteomics 2020
Set type: proteins with high abundance in a cell line or tissue by mass spectrometry
Resource: https://portals.broadinstitute.org/ccle

Genes (902):
AAGAB, AAR2, AARS1, AASDHPPT, ABCD4, ABCF3, ABRAXAS2, ACACA, ACACB, ACAD10, ACAD11, ACOT1, ACTL6B, ACTR10, ACTR1A, ADAMTS15, ADAT3, ADGRB1, ADGRL1, ADNP2, ADPRS, ADSL, ADSS1, AHCY, AHCYL2,
AHSA1, AKR7A2, AKT1, ALDH1L1, ALKBH2, ALKBH4, ALKBH8, ALS2, AMDHD1, AMDHD2, AMPD2, ANAPC2, ANK2, ANKRD28, ANXA1, ANXA10, AP1S2, AP3M2, AP3S2, AP4E1, AP4S1, AP5M1, AP5S1, AP5Z1, APAF1,
APEX1, APEX2, APOE, ARFGAP1, ARHGAP26, ARHGAP28, ARHGAP4, ARHGAP8, ARHGEF16, ARIH1, ARIH2, ARL13B, ARL2, ARL2BP, ARL3, ARL4A, ARL6IP1, ARMC8, ARPIN, ASNS, ASRGL1, ATG101, ATG14, ATG2A, ATG4B,
ATG9B, ATIC, ATP2B1, ATP5MF-PTCD1, ATP5MJ, ATP5PB, ATP6V1C1, ATXN7L3B, AXIN2, BABAM2, BAG5, BBS2, BBS4, BBS9, BCAS3, BCCIP, BECN1, BEND5, BLMH, BLOC1S3, BLOC1S4, BLOC1S6, BRAF, BRF2, BROX,
BRSK1, BTAF1, BUD31, BZW1, C10orf88, C11orf68, C15orf61, C17orf75, C21orf91, C2orf76, C7orf25, CACNA2D2, CAD, CADM2, CALCOCO1, CAND1, CARS1, CBL, CC2D1B, CCDC102B, CCDC127, CCDC22, CCDC43, CCDC60, CCDC8,
CCDC93, CCSER1, CCT2, CCT3, CCT4, CCT5, CCT6A, CCT7, CCT8, CDAN1, CDH10, CDIN1, CDK5, CDK6, CDK9, CDNF, CENPW, CEP104, CEP112, CEP131, CEP43, CEP44, CEP57L1, CERS5, CES3,
CFAP418, CGRRF1, CHD1L, CHKA, CHKB, CHMP6, CHMP7, CHRNE, CHST7, CHTF8, CHTOP, CHUK, CIAO1, CIAO2A, CISD1, CISD3, CKM, CLASP2, CLCN6, CMTR2, CNOT1, CNOT10, CNOT11, COL21A1, COL26A1,
COL2A1, COL3A1, COLEC11, COMMD10, COMMD4, COMMD5, COMMD8, COPB1, COPG2, COPS2, COPS7B, COQ10A, COQ8B, COX20, CPNE1, CPNE3, CPT1C, CRYZL1, CSNK2A2, CT45A1, CT45A5, CTDNEP1, CTNNBIP1, CTU1, CTU2,
CUL1, CUL2, CUTC, CWF19L1, CYBC1, DARS1, DBF4, DBR1, DCP2, DCPH1, DCTN1, DCTN3, DCUN1D2, DDHD1, DDHD2, DDX19A, DDX19B, DDX28, DDX55, DENND10, DENND6A, DGKK, DHRS13, DHX30, DHX57,
DIPK1A, DIS3L, DIS3L2, DKK1, DLX2, DLX6, DNA2, DNAAF2, DNAJC14, DNAJC2, DNAJC21, DOK1, DPAGT1, DPH5, DRG1, DRG2, DSE, DTX3, DUSP19, DUSP3, DUSP6, DYNC1H1, DYNC2H1, DYNLT2B, DYRK1A,
DZIP3, ECD, EDARADD, EEF1A1P5, EEF1A2, EEF1G, EEF2KMT, EEFSEC, EFL1, EIF2B1, EIF2B2, EIF2B4, EIF2B5, EIF2S1, EIF2S2, EIF2S3, EIF5, EIF5B, ELAC1, ELFN1, ELP4, ELP5, ELP6, EMC6, EML1,
EOGT, EPHA3, EPHA7, EPHX2, ERCC6L, ERG28, ERI3, ERLIN2, ETF1, ETV3, EVC2, EXOC2, EXOC3, EXOC4, EXOC5, EXOC6, EXOC7, EXOC8, EXOG, EZHIP, FAIM, FAM114A2, FAM133A, FAM161A, FAM219B,
FAM241B, FANCF, FBXL15, FBXO4, FBXO46, FBXO6, FBXW4, FCSK, FEN1, FHOD1, FIG4, FITM2, FKBP3, FKTN, FN3KRP, FNTA, FNTB, FOXG1, FOXP2, FPGT, FRA10AC1, FREM2, GABARAPL2, GABPA, GALNT8,
GART, GBF1, GCFC2, GCG, GCN1, GDI2, GDPD1, GDPGP1, GEMIN4, GET3, GFAP, GFOD2, GGPS1, GHDC, GINS1, GINS4, GLB1L3, GLI1, GLI4, GLMN, GLTP, GMPR2, GNL1, GNPDA1, GOLPH3,
GORAB, GOT1, GPC3, GPRASP1, GPRASP2, GPRIN2, GPX1, GPX4, GPX7, GRIPAP1, GSPT2, GSS, GSTA4, GSTCD, GSTZ1, H1-0, H3-3A, HAAO, HACE1, HAND2, HAUS4, HBG2, HDAC6, HDDC2, HDHD2,
HEATR3, HEATR5A, HECTD4, HELZ2, HENMT1, HHIP, HLCS, HOXD8, HPRT1, HS1BP3, HSP90AA1, HSP90AB1, HSPA14, HSPBAP1, HUS1, HUWE1, HVCN1, IFIH1, IFIT5, IFT25, IFT56, IFT70A, IFT81, IFT88, IGFBPL1,
IGSF10, IKBKB, IL17RD, IL36G, IMMP2L, IMPA1, INPPL1, INTS3, INTS6L, IPO4, IPO7, IPO9, IQCB1, IRS1, ISG15, IST1, ITPA, JAGN1, JMJD4, JPH3, JRK, KARS1, KCP, KDM3A, KHDRBS2,
KICS2, KIF11, KIF1A, KIF3A, KIF3B, KIF7, KIFAP3, KIFBP, KITLG, KLHDC4, KLHL11, KLHL27, KNDC1, KNTC1, KPNA1, KPNA4, KPNB1, KREMEN2, L3HYPDH, LAGE3, LAMA2, LANCL1, LCA5, LDAH, LDB1,
LIAT1, LMLN, LRIG2, LRRC31, LRRC40, LRRC47, LSM1, LTA4H, LYRM2, LYRM9, MACROH2A2, MAF, MAGEA4, MAGEC1, MAGED2, MAGED4, MAN2A2, MANEA, MAP1S, MAP3K4, MAP4K2, MAPK7, MAPT, MARK1, MARK3,
MARS1, MAT1A, MAT2A, MCM5, MCMBP, MDH1, MEOX2, METTL13, MINDY1, MISO1, MMS19, MOB2, MOCS3, MPI, MPP2, MPPED2, MPV17, MRPL35, MTERF2, MTF2, MTHFD1, MTHFR, MTHFSD, MTMR12, MTOR,
MTR, MTRR, MUC17, MUTYH, MYT1, NAA30, NAA35, NAA40, NANP, NAP1L1, NAPRT, NAT9, NATD1, NCAM1, NCDN, NCKIPSD, NCR3LG1, NDRG3, NEK9, NEMF, NEMP1, NF1, NFKB2, NHEJ1, NHLRC2,
NIF3L1, NIT1, NLRP2, NME3, NOB1, NOP9, NOTUM, NRBF2, NSMAF, NTAQ1, NTS, NUDT10, NUDT14, NUDT2, NUDT3, OGA, OGFOD2, OGFR, OGG1, OLA1, OLFM3, ORC4, OSBP2, OSBPL8, OSGEP,
OTUB1, OTX1, OTX2, OXLD1, PAFAH1B3, PAIP1, PALD1, PANK1, PANK4, PAQR3, PARP12, PARP16, PCDH19, PCIF1, PCOLCE2, PCSK1, PCSK1N, PDGFRL, PELO, PER3, PEX2, PFKFB2, PFKFB4, PFKL, PGS1,
PHAF1, PHF6, PHKA1, PHKA2, PHKB, PHKG2, PIGW, PIK3C2B, PIP4K2B, PITHD1, PKD1, PLCG1, PLEKHF2, PLEKHG2, PLEKHH3, PLPBP, PMVK, POC1B-GALNT4, POFUT4, POGLUT1, POGZ, POLL, POMGNT2, POT1, PPCS,
PPP1R21, PPP2R3B, PPP2R3C, PPP2R5D, PPP6C, PREPL, PRKAA1, PRKACA, PRKAG1, PRKG1, PRMT3, PRMT5, PRPF39, PRPSAP1, PRPSAP2, PRRX1, PRSS56, PRTFDC1, PSMD12, PSMD13, PSMD6, PSMD7, PTDSS2, PTP4A3, PTPN11,
PTPN23, PTPN9, PTRH2, PUDP, PUM2, PUS10, PUS3, PUS7, PYGM, QTGAL, QTRT1, QTRT2, RAB33A, RAB36, RAB39A, RAB39B, RAB3IP, RAB6C, RABIF, RABL2B, RAC3, RAD1, RAD51B, RAD51C, RAD9A,
RAN, RANBP10, RAP1GAP, RASA4, RBBP9, RBM20, RBMXL2, RBPMS2, RDH14, RETREG3, RFNG, RGL2, RGL3, RHOG, RIC8A, RIC8B, RIMOC1, RIPK1, RIT1, RNF146, RNF25, RNF8, RO60, ROBO2, ROCK1,
ROCK2, RPAP1, RPL14, RPP14, RPS11, RPS15A, RPS27L, RPS3A, RPS8, RPUSD1, RRAGB, RRAGD, RRM2B, RTTN, RUSC1, SAAL1, SAC3D1, SAGE1, SALL2, SALL4, SAR1A, SAR1B, SARM1, SAT2, SCYL1,
SCYL2, SCYL3, SEC22A, SEC23IP, SEC61A2, SELENOH, SELP, SEMA3E, SEMA6B, SEPSECS, SERGEF, SFT2D3, SH2B2, SIAH1, SIK2, SIRAL1, SLC25A13, SLC26A11, SLC29A1, SLC2A10, SLC33A2, SLC35F2, SLC38A3, SLC4A2, SLC61A1,
SLC7A6OS, SMCR8, SMG8, SMYD5, SNAP47, SNF8, SNUPN, SNX1, SNX15, SNX21, SNX6, SOCS2, SOCS6, SOS1, SP8, SPG21, SPSB2, SRP54, SRP68, SRPK2, SSB, STAT1, STIL, STK32C, STK35,
STK38, STRIP1, SUB1, SULT1B1, SUPV3L1, SWAP70, SYN1, SYNGR3, SYNJ1, SYP, SYS1, TAF1A, TAF1B, TAF1C, TAF1D, TARS1, TARS3, TATDN1, TBC1D13, TBC1D2B, TBCC, TBCD, TBCE, TBK1, TBKBP1,
TBX1, TCAF1, TCEAL8, TCHP, TCP1, TCP11L1, TDRP, TEC, TECPR1, TELO2, TERF1, TERF2, TEX264, TF, TFCP2, TGFBRAP1, THUMPD3, TIGD1, TINF2, TK1, TMEM135, TMEM168, TMEM177, TMEM267, TMT1B,
TMUB1, TNFRSF19, TNFRSF8, TNNI3K, TNPO3, TP53I3, TPRKB, TRAF5, TRAPPC1, TRAPPC3, TREM1, TRIAP1, TRIM13, TRIM26, TRIM65, TRIP13, TRMT13, TRMT44, TRPS1, TSLIG3B, TSN, TSNAX, TSPYL5, TSR2, TTC21B,
TTI1, TTI2, TTL, TUBE1, TUT4, TWSG1, TXNDC11, TXNRD3, TYW3, UBE2O, UBE2Q1, UBOX5, UBTF, ULK3, UMPS, UNC45A, UPF2, USP14, USP24, USP3, USP32, USP34, USP40, USP9X, UTP23,
UTP3, VARS2, VCL, VDAC3, VIPAS39, VPS13C, VPS13D, VPS25, VPS26A, VPS26C, VPS28, VPS29, VPS33B, VPS35, VPS35L, VWA5B2, WASHC2A, WASHC4, WASHC5, WDCP, WDR70, WDR73, WDR77, WNK3, WNT16,
WWOX, XPA, XPNPEP1, XPO1, XPO5, XXYLT1, YAE1, YARS1, ZBBX, ZBTB12, ZBTB35, ZC3H15, ZC3HAV1L, ZCCHC3, ZDHHC16, ZFHX4, ZIC5, ZNF22, ZNF428, ZNF544, ZNF672, ZNF696, ZNF839, ZNHIT2, ZSWIM8,
ZUP1, ZWILCH

Gene set: NCIH1581 LUNG TenPx14
